Organism: Homo sapiens
Source: Harmonizome dataset GO Biological Process Annotations 2015
Set type: biological process

Genes (198):
NLGN3, NGF, IFT20, KLK8, SLC11A2, CUX2, GALR3, DRD1, LRRN4, GLP1R, DRD3, PRKCG, EIF4EBP2, DLG4, CPEB3, OXT, TNR, DRD5, PRKAR1B, NLGN4Y, TH, GALR2, NTRK2, ADCY8, CTNS,
DCDC2, PAFAH1B1, FOSL1, ABCA7, SLC6A4, PSEN2, AMPH, SLC6A1, TMOD2, CACNA1C, NETO1, CALB1, PAIP2, PTN, GRIA1, HRH3, GRIN2A, HRH2, THRA, BRAF, ADAM2, VLDLR, GABRA5, HRAS, ADCY1,
MDK, APBB1, NLGN4X, HMGCR, RASGRF1, MAPK8IP2, CLN3, S100B, EGR2, NF1, PDE4D, SYNGAP1, EGFR, PTPRZ1, CNR1, CRTC1, SERPINF1, ITGA8, CHRNB2, BTG2, ATP1A3, CNTN2, PLK2, PPP3CB, RPS6KB1,
ATXN1, PSEN1, CRHBP, OXTR, PRNP, AMFR, PPT1, NTF4, SHANK2, ADRA1B, CDK5, CTNND2, PTEN, ITGA5, JUN, FGF13, JPH3, NRXN3, FOXP2, NQO2, FZD9, GRIN2B, MEF2C, GRM4, SHC3,
MUSK, CNTNAP2, PDE1B, FEN1, GPRASP3, RELN, PPP1R1B, DRD2, PRKN, TANC1, ITGA3, JPH4, EGR1, PLA2G6, ATP8A1, TAC1, COMT, KRAS, AAAS, SHANK1, ZNF385A, SORCS3, MECP2, HTT, PAK5,
CHST10, AFF2, NEUROD2, POMK, ITGB1, RIN1, GIP, TACR2, DBH, IGF2, APP, PDE8B, ATP1A2, NRAS, NPS, NRXN1, ARC, KIT, GM2A, PJA2, DRD4, SLC24A2, SHANK3, HTR6, RGS14,
PLCB1, NTAN1, BCHE, SRF, RIC8A, PRKCZ, PRKAR2B, CLN8, ATAD1, CAMK4, LHX8, NRXN2, IL1RN, EPHB2, SLC17A7, GRIN1, FYN, DBI, GRM7, FOS, NTRK1, BDNF, GMFB, HRH1, ITPR3,
CREB1, RCAN2, VIP, UCN, KCNAB1, FOXB1, HTR2A, GRM5, DEAF1, ADRB1, TACR1, PTGS2, CRH, BTBD9, SCT, CRHR1, SLC12A5, ABL2, VDAC1, SGK1, GPI, HIF1A, STRA6

Set: learning or memory
The acquisition and processing of information and/or the storage and retrieval of this information over time. (Gene Ontology, GO_0007611)
Link: http://amigo.geneontology.org/amigo/term/GO:0007611
